# LMO1

Organism: Homo sapiens
Source: Harmonizome dataset MSigDB Cancer Gene Co-expression Modules
Set type: co-expressed gene
Association: gene-gene associations by co-expression of genes across collections of microarray samples
Measurement: gene expression by microarray or RNA-seq

LIM domain only 1 (rhombotin 1). This locus encodes a transcriptional regulator that contains two cysteine-rich LIM domains but lacks a DNA-binding domain. LIM domains may play a role in protein interactions; thus the encoded protein may regulate transcription by competitively binding to specific DNA-binding transcription factors. Alterations at this locus have been associated with acute lymphoblastic T-cell leukemia. Chromosomal rearrangements have been observed between this locus and at least two loci, the delta subunit of the T-cell antigen receptor gene and the LIM domain binding 1 gene. Alternatively spliced transcript variants have been described. [provided by RefSeq, Jul 2012] (NCBI Entrez Gene Database, 4004)

Genes (50):
- HTR7 (5-hydroxytryptamine receptor 7)
- NCKIPSD (NCK interacting protein with SH3 domain)
- FDXR (ferredoxin reductase)
- KRT33A (keratin 33A)
- FOSL1 (FOS like 1, AP-1 transcription factor subunit)
- PAX9 (paired box 9)
- MT4 (metallothionein 4)
- TNFRSF25 (TNF receptor superfamily member 25)
- COLQ (collagen like tail subunit of asymmetric acetylcholinesterase)
- SLC2A1 (solute carrier family 2 member 1)
- PAX8 (paired box 8)
- LBP (lipopolysaccharide binding protein)
- GRIP2 (glutamate receptor interacting protein 2)
- FUT6 (fucosyltransferase 6)
- GRIK5 (glutamate ionotropic receptor kainate type subunit 5)
- SLC4A3 (solute carrier family 4 member 3)
- ZNF500 (zinc finger protein 500)
- CBARP (CACN subunit beta associated regulatory protein)
- SLC30A3 (solute carrier family 30 member 3)
- RBBP8 (RB binding protein 8, endonuclease)
- GGT5 (gamma-glutamyltransferase 5)
- HTR1B (5-hydroxytryptamine receptor 1B)
- IRF2BP1 (interferon regulatory factor 2 binding protein 1)
- KANK2 (KN motif and ankyrin repeat domains 2)
- JRK (Jrk helix-turn-helix protein)
- HTR4 (5-hydroxytryptamine receptor 4)
- DPT (dermatopontin)
- LMO1 (LIM domain only 1)
- PARVB (parvin beta)
- NEURL1 (neuralized E3 ubiquitin protein ligase 1)
- AGER (advanced glycosylation end-product specific receptor)
- BCL2 (BCL2 apoptosis regulator)
- DAPK2 (death associated protein kinase 2)
- AQP5 (aquaporin 5)
- ARSL (arylsulfatase L)
- SLC24A1 (solute carrier family 24 member 1)
- SPEF1 (sperm flagellar and cilia associated 1)
- IMPA1 (inositol monophosphatase 1)
- WDR62 (WD repeat domain 62)
- CMA1 (chymase 1)
- SLC16A5 (solute carrier family 16 member 5)
- SLC6A9 (solute carrier family 6 member 9)
- AMFR (autocrine motility factor receptor)
- CYP11A1 (cytochrome P450 family 11 subfamily A member 1)
- TMEM94 (transmembrane protein 94)
- MC2R (melanocortin 2 receptor)
- SEZ6L (seizure related 6 homolog like)
- ITIH4 (inter-alpha-trypsin inhibitor heavy chain 4)
- EFNA2 (ephrin A2)
- PIGR (polymeric immunoglobulin receptor)

Link: http://www.broadinstitute.org/gsea/msigdb/cards/MORF_LMO1
